Set: DOSAGE-SENSITIVE SEX REVERSAL
Species: Homo sapiens
Database: Enrichr library DisGeNET
Set type: genes associated with a disease
Resource: https://www.disgenet.org

Genes (86):
- ABCB1 (ATP binding cassette subfamily B member 1)
- ANPEP (alanyl aminopeptidase, membrane)
- BCL2 (BCL2 apoptosis regulator)
- BCL3 (BCL3 transcription coactivator)
- CALCA (calcitonin related polypeptide alpha)
- CASP3 (caspase 3)
- CBFA2T3 (CBFA2/RUNX1 partner transcriptional co-repressor 3)
- CBLIF (cobalamin binding intrinsic factor)
- CCL11 (C-C motif chemokine ligand 11)
- CCL2 (C-C motif chemokine ligand 2)
- CCNA2 (cyclin A2)
- CCNB1 (cyclin B1)
- CHRM3 (cholinergic receptor muscarinic 3)
- CLCN2 (chloride voltage-gated channel 2)
- COL2A1 (collagen type II alpha 1 chain)
- CUX1 (cut like homeobox 1)
- CXCL1 (C-X-C motif chemokine ligand 1)
- CYP4B1 (cytochrome P450 family 4 subfamily B member 1)
- DUSP10 (dual specificity phosphatase 10)
- EGLN2 (egl-9 family hypoxia inducible factor 2)
- ENTPD1 (ectonucleoside triphosphate diphosphohydrolase 1)
- FOXM1 (forkhead box M1)
- GABPA (GA binding protein transcription factor subunit alpha)
- GAS6 (growth arrest specific 6)
- GORASP1 (golgi reassembly stacking protein 1)
- GPX2 (glutathione peroxidase 2)
- HLA-A (major histocompatibility complex, class I, A)
- HLA-DRB1 (major histocompatibility complex, class II, DR beta 1)
- HNF4A (hepatocyte nuclear factor 4 alpha)
- IFNG (interferon gamma)
- IL10 (interleukin 10)
- IL17A (interleukin 17A)
- IL17D (interleukin 17D)
- IL18 (interleukin 18)
- IL1B (interleukin 1 beta)
- IL1RN (interleukin 1 receptor antagonist)
- IL22 (interleukin 22)
- IL23A (interleukin 23 subunit alpha)
- IL37 (interleukin 37)
- IL4 (interleukin 4)
- IL6 (interleukin 6)
- ITGA1 (integrin subunit alpha 1)
- ITGAX (integrin subunit alpha X)
- IVNS1ABP (influenza virus NS1A binding protein)
- KLF5 (KLF transcription factor 5)
- LGALS14 (galectin 14)
- MAPK3 (mitogen-activated protein kinase 3)
- MICB (MHC class I polypeptide-related sequence B)
- MIR139 (microRNA 139)
- MIR150 (microRNA 150)
- MMP10 (matrix metallopeptidase 10)
- MPO (myeloperoxidase)
- MPZ (myelin protein zero)
- NCF1 (neutrophil cytosolic factor 1)
- NFE2L2 (NFE2 like bZIP transcription factor 2)
- NR0B1 (nuclear receptor subfamily 0 group B member 1)
- NR1I2 (nuclear receptor subfamily 1 group I member 2)
- NR4A1 (nuclear receptor subfamily 4 group A member 1)
- PCNA (proliferating cell nuclear antigen)
- PILRA (paired immunoglobin like type 2 receptor alpha)
- PLCE1 (phospholipase C epsilon 1)
- PMP22 (peripheral myelin protein 22)
- PTGS2 (prostaglandin-endoperoxide synthase 2)
- PTPN11 (protein tyrosine phosphatase non-receptor type 11)
- RAG2 (recombination activating 2)
- RBM45 (RNA binding motif protein 45)
- RELA (RELA proto-oncogene, NF-kB subunit)
- S100A12 (S100 calcium binding protein A12)
- S100A9 (S100 calcium binding protein A9)
- SAT1 (spermidine/spermine N1-acetyltransferase 1)
- SLC3A2 (solute carrier family 3 member 2)
- SLC7A5 (solute carrier family 7 member 5)
- SOCS1 (suppressor of cytokine signaling 1)
- SYT1 (synaptotagmin 1)
- TCF7L2 (transcription factor 7 like 2)
- TGFBR2 (transforming growth factor beta receptor 2)
- THY1 (Thy-1 cell surface antigen)
- TLR2 (toll like receptor 2)
- TLR4 (toll like receptor 4)
- TLR6 (toll like receptor 6)
- TNF (tumor necrosis factor)
- TRPM8 (transient receptor potential cation channel subfamily M member 8)
- TRRAP (transformation/transcription domain associated protein)
- TSPO (translocator protein)
- VDR (vitamin D receptor)
- WNK1 (WNK lysine deficient protein kinase 1)
